Cell type: pericyte, allen brain
Species: Homo sapiens
Database: Human Reference Atlas ASCT+B tables
Organ: allen brain

Gene markers (5):
- DCN (decorin)
- SLC6A12 (solute carrier family 6 member 12)
- ADH1B (alcohol dehydrogenase 1B (class I), beta polypeptide)
- NOTCH3 (notch receptor 3)
- SLC6A13 (solute carrier family 6 member 13)
